# MP_CRYPTORCHISM

Organism: Mus musculus
Source: MSigDB 2026.2.Mm, Mammalian Phenotype Ontology

failure of one or both of the testes to descend into the scrotum around the time of birth

Members (33):
Epha4 Arid5b Gnrhr Fkbp4 Gnrh1 Lbr Lifr Arb2a Mettl13 Ar Lrp2 Kctd13 Hmgb2 Rxfp2 Bmp5 Rnf148 Mecp2 Hmga2 Parl Dhh Lhcgr Nhlh2 Foxp3 Ptch1 Dlg1
Hoxa11 Nog Zmym2 Scg5 Ret Insl3 Dnajc5 Hoxa10

Exact source: MP:0002286
